Disease: Thrombocytopenia
Species: Homo sapiens
Database: DisGeNET, curated associations
UMLS: C0040034
Class: Disease or Syndrome

Associated genes (29):
- GATA1 (GATA binding protein 1): score 0.90; CTD, GENOMICS_ENGLAND; 3 papers
- ETV6 (ETS variant transcription factor 6): score 0.69; CTD, GENOMICS_ENGLAND; 3 papers
- CYCS (cytochrome c, somatic): score 0.65; CTD, GENOMICS_ENGLAND; 1 papers
- RUNX1 (RUNX family transcription factor 1): score 0.50; GENOMICS_ENGLAND; 1 papers
- FCGR2A (Fc gamma receptor IIa): score 0.47; CTD; 1 papers
- GP9 (glycoprotein IX platelet): score 0.46; CTD; 1 papers
- ITGA2B (integrin subunit alpha 2b): score 0.45; CTD; 1 papers
- GP1BB (glycoprotein Ib platelet subunit beta): score 0.40; CTD; 1 papers
- PF4 (platelet factor 4): score 0.40; CTD; 7 papers
- TCN2 (transcobalamin 2): score 0.40; GENOMICS_ENGLAND; 3 papers
- ITGB3 (integrin subunit beta 3): score 0.37; CTD; 1 papers
- CSF3 (colony stimulating factor 3): score 0.36; CTD; 2 papers
- ALB (albumin): score 0.35; CTD; 1 papers
- ITPA (inosine triphosphatase): score 0.34; CTD; 1 papers
- MASTL (microtubule associated serine/threonine kinase like): score 0.33; GENOMICS_ENGLAND; 2 papers
- SPARC (secreted protein acidic and cysteine rich): score 0.32; CTD; 1 papers
- CSF2 (colony stimulating factor 2): score 0.31; CTD; 1 papers
- EPO (erythropoietin): score 0.31; CTD; 1 papers
- MTHFR (methylenetetrahydrofolate reductase): score 0.31; CTD; 1 papers
- PECAM1 (platelet and endothelial cell adhesion molecule 1): score 0.31; CTD; 1 papers
- WDR1 (WD repeat domain 1): score 0.31; CTD; 1 papers
- IKZF5 (IKAROS family zinc finger 5): score 0.31; GENOMICS_ENGLAND; 1 papers
- HLA-A (major histocompatibility complex, class I, A): score 0.30; CTD; 1 papers
- IFNA2 (interferon alpha 2): score 0.30; CTD; 4 papers
- IL3 (interleukin 3): score 0.30; CTD; 1 papers
- PTPRJ (protein tyrosine phosphatase receptor type J): score 0.30; GENOMICS_ENGLAND; 1 papers
- XDH (xanthine dehydrogenase): score 0.30; CTD; 1 papers
- TNFRSF10A (TNF receptor superfamily member 10a): score 0.30; CTD; 1 papers
- ASPG (asparaginase): score 0.30; CTD; 1 papers
